Gene set: SR
Species: Homo sapiens
Database: Harmonizome dataset BioGPS Cell Line Gene Expression Profiles
Set type: cell line
Association: gene-cell line associations by differential expression of gene across cell lines
Measurement: gene expression by microarray

High expression (1069):
UPK1B, CCNA1, IL26, SERPINB3, SERPINB4, CSF1R, SIPA1, CYTH4, DMRT1, LLPH, NADSYN1, HCK, OSM, PTPRCAP, PGS1, FAM50B, KIF21B, SYN1, RGS14, KIR2DS5, KIR2DS2, PRF1, KIR3DL3, RORC, TPK1,
TRPM4, ZBED2, CACNA2D3, FER, SEC31B, KIR2DS3, LTB4R, PSTPIP1, NEUROD4, SPATA6L, HLA-DPA1, IL2RA, IL2RB, ICOS, PDE4DIP, TSSK2, CTDP1, NKG7, TNFRSF8, CD300C, DAPP1, SBNO2, MYBPC2, NOD2, CYTIP,
SLC26A4, ALK, SELPLG, HLX, TMPRSS11D, KBTBD11, TM6SF1, IL15RA, TLE3, IRF5, IRF4, THPO, GAS1, ACP3, S1PR1, TLR1, GZMB, MC1R, CCR3, SOCS1, SOCS3, IL1R2, AIM2, KCND3, TMEM260,
BATF3, SLC2A9, ADD2, SH2D2A, STX11, KIR2DL4, IGFLR1, RCAN2, ACAP1, FLOT2, CYBC1, HSD17B7, IL4R, F12, PRDM1, RPL3L, LARS2, TIAM1, PPP1R10, CASP4, RPP30, TAP1, HSF4, KIR3DS1, IL1R1,
RALGDS, PCDHA9, PRPF40A, GPR132, ARAP2, DPY19L1, POLR2A, PDGFA, ATF7, PHF11, OCLM, FRMD4B, FUT7, TFEC, CMTR1, JUNB, PRR14, ARPC5L, GYG1, NMI, ICMT, TNIP2, PRCC, PRKAR1B, CD47,
IRF2, NLGN3, LMAN2, ADAM19, LMNB1, SLC19A2, TRIM38, CDC42SE1, FCN3, KDSR, PFKFB3, PJA2, TNN, TIMP1, ZBP1, SLC25A12, PPP2R2B, RAB33A, CD247, AQP5, TNF, PCDHGB6, G0S2, KIR3DL1, RORA,
MCTP2, PRRX2, STARD13, KIR2DS4, KIR2DS1, PTPN7, CD101, MAST4, ARID5A, ETV6, TSHZ2, CORO7, IL6R, KLHL28, GPR183, LIM2, KCNMB2, BATF, NINJ2, CYP4A11, ELMO1, TENT5C, FBXL8, FMNL1, CD93,
SIX1, GJA4, TMEM59L, PITPNM1, HDC, IL12RB2, CHRD, NPHP4, CIDEB, IL27RA, CCR4, PTPRN2, F5, HTR3A, CCDC134, KIR2DL3, KIR2DL2, RYR2, CATSPERB, OR10H3, CRADD, GZMA, CDKN2D, INE1, ZBTB17,
GBP2, TRPC3, UBE2D3, GSTK1, CASP1, ICAM3, SMYD2, DDX23, NIT1, STOM, PSD4, PCNX1, ZFR2, GALNT2, FIRRM, TBC1D31, APOBEC3C, LOC647070, ERC2, IFITM1, FEM1C, EMX1, IL1RAP, IDH3B, IK,
BMAL1, DICER1, ANGPT4, APBA3, NARF, MYD88, TADA2A, POLD1, NTN3, DDX41, SAMHD1, IER5, KRT32, SLC2A3, DHX16, HLA-G, BCO1, MEPE, BRD7P3, LAT2, PDE4C, NTRK3, TXN, DOCK2, PTPRC,
B9D2, TEX28, CFI, LOC100129648, DENND2D, SAMSN1, KCNQ1DN, GPR12, CST7, CACNA2D2, AGPAT3, KLHL25, DHRS9, TENM4, ZAP70, HLA-DRB1, HLA-DRB6, ADH1A, NCF4, NDST2, GGTLC1, SP140, S1PR4, PRKCQ, IL9,
TACR1, ARHGAP15, STON1, RUBCNL, DOK2, HCP5, GNA14, SPO11, ETV2, SCYL3, TRMT44, EML3, FOXJ1, LIMD1, NBR2, GPR85, LDHAL6B, RAC2, ATXN8OS, BLTP3B, SPTB, FURIN, PARP8, HLA-F, NFIL3,
TRADD, KLK12, USP6, KCNC2, MCL1, MAPKAPK2, NOTCH1, SMYD3, MAPK11, LIMK2, ZNF345, BCL3, SLC25A31, MPIG6B, ID2, FOXD2, CTNNA3, LINC01565, PTEN, PSEN2, KCNAB2, ZKSCAN1, SLC25A46, AGTR2, DOK1,
FKSG49, CELF2, RIOK2, GRK2, RMND5B, GSDMD, SERPINA1, PPIAL4A, CABIN1, GNAT2, RRM2, VPS16, ELL2, ST8SIA4, R3HDM4, HERC5, DNAJC6, IL10, IL12B, GUCY2C, SFXN1, AUH, BTNL8, GIPR, ETV7,
IL3RA, NMB, TPRA1, HAP1, ATP6V0A4, WRAP53, BORCS6, SLC22A6, CHST8, HLA-DQB1, SLA, GLDC, CEMIP, CD53, H4C11, ATAD5, ADAM5, NSD1, GUCA2A, HUNK, CD3D, LIMD2, TTPA, KIR2DL5A, IL12RB1,
OASL, GGT1, CDK6, TLR6, GPR135, LTA, VSIG4, KIR2DL1, PDE4D, OR3A1, HTR2A, OSGEP, LOC729164, MGAT1, ELAVL4, CLEC16A, BPY2, RABIF, IRF7, PLGRKT, RAD21L1, NUCB1, TTC38, LIN28A, CCDC87,
PMVK, SHBG, CCNF, ATF3, PPP6R1, OBSCN, MSH3, STAT5B, PCNX2, ALAS1, SLC16A7, FLRT3, RNF10, ZNF613, OR2B6, INSL6, CEP68, BAX, NOL4, GABARAPL3, SLC15A1, HARS1, ZNF611, GRM4, GH2,
MRPL22, TIGD6, ADPRH, METTL25B, USP21, SCAMP3, ACSM1, DCTD, LPXN, NCAPH2, GFRA3, LRAT, CORO1B, SIPA1L1, PRDX2, H2AX, NFKB1, LYN, ATP8B4, PTPRE, GNB2, CACNB2, CHRM5, NIPSNAP3B, LRRTM2,
GUK1, POU2F2, BUD23, UCP1, ALB, ZSCAN26, EFR3B, HIVEP2, KLHL12, PODNL1, IL19, ARHGEF10, GABRR2, FABP2, COQ8B, WSCD2, GH1, DAO, GLRA1, CASP5, CHST1, GPR65, VAV1, HTR1B, HLA-DQA1,
LAIR1, S100A12, CNPY4, GNA15, ARHGAP45, SLC5A5, BIN2, BRAF, SPX, NPY6RP, PARD6A, CD74, CACNG1, TNFRSF9, ARSA, PRODH2, XAF1, ADGRE2, MYL11, SOX2, OAS2, DIPK2B, CLDN6, ITK, PRRG4,
HLA-DRA, CCR7, LTK, NR0B2, PCSK7, QTGAL, C2, ADRA1A, PPWD1, RANBP6, PNLIPRP1, RYBP, PKDREJ, RBMY2FP, SCN9A, CHST11, ANKHD1, FBXW12, COX10, ARF6, CCR2, TEAD3, MR1, HIBCH, RSPH6A,
TAGLN2, YY1AP1, ITGAM, CCL22, SCGB1D2, ARHGEF1, BST2, HCG26, FGF22, CD244, PSMB9, LALBA, PIM1, TNPO3, FBRS, MZT2B, ZNF721, PRPF6, KANSL1L, PSME2, PRPF31, SV2C, NREP, CRP, DISC1,
CHSY1, IKZF1, PTPN18, LSM6, TLE5, RGS19, BHLHE40, RAP2A, PACC1, KIF13A, NIBAN1, ARHGEF6, ZMYM6, POU3F3, AP3B1, PNKP, MEPCE, HCRTR1, CLIC5, KCNJ9, SAFB, KLHL29, SQOR, GLRA3, MYL1,
VRK2, ABHD18, MS4A5, CCND3, COL16A1, OPCML, LSM7, NFKBIA, TDP1, GATM, KIF2A, APOL6, OR1F1, TAP2, NR5A1, PTHLH, ENTPD3, PRSS53, HLA-DMA, INPP5D, CAB39L, IL2RG, MX1, LOC100286895, SERGEF,
SMCP, TMPRSS3, CEACAM5, CEP162, CAV3, KCTD14, LGALS13, PIK3R5, TRAF3IP3, RAD51B, PARP1, ELOA2, KDM4C, LRCH4, ADCK2, CCDC9, NDUFC1, CCDC71, CSNK1G1, SNTG2, RNF126P1, BOK, UAP1, TRIP10, H2BC13,
SLC14A2, RCC1L, RPA2, C1QA, TMEM63A, ITPR2, CRIP1, PSMB10, CDC42, ERAP1, FMOD, TRIM22, PBOV1, ZFP36, NDUFS7, IFITM2, CLK2, ADISSP, DEAF1, C3orf36, NAT1, NPDC1, LAP3, CPNE7, PTTG1,
PRRC2C, HLA-DPB1, EHMT1, NFATC4, EXOC6B, MTHFS, EVX1, MC4R, PCDH11Y, ROR2, RGS2, SP110, TNFRSF13B, GP6, MOBP, ABHD17A, KCNMB1, MYCNOS, DDX6, POLR1B, MYBPC1, SNRNP70, SRRT, H2AC15, PSMB3,
CA7, DIP2A, SCNM1, GOLGA6A, HRG, KRTAP9-9, TEK, FIBP, SLC19A4P, ZDHHC18, SRD5A2, RASL10A, ALOX12, KIF20A, HLA-A, NBEAL2, KIAA0894, FKBP8, ACSM5, LILRA1, PPOX, IL7, MANF, XRCC2, OR7A10,
CYP2A6, ITGB1BP1, HTN3, TXNL4B, FAM66D, POGZ, HNF4G, SUPT3H, DNAJC4, CYP3A4, AKIRIN1, TAOK1, NAG18, EDN3, KDM5D, HSD11B1, FGB, DENND1C, WAS, GMFG, CORO1A, TNFSF12, FOLR3, ACTL8, MYB,
MLN, GK, TRPV2, GPR18, BSCL2, SYT11, AQP3, FETUB, TM4SF20, LGI2, SLC22A2, HCLS1, OVOL1, RUNDC3A, DHX38, MCAM, SUV39H2, ACHE, CCNT1, GPI, LOC100507397, POMC, MTMR10, STMN4, TFR2,
ARG1, HIPK2, ACD, UBAC1, RNF31, CCRL2, POTEKP, ADAR, PNMA2, SND1, MUC3A, ANKRD55, CRTAC1, SLC18A1, KCNH6, TMEM209, FCGR3B, ZNF235, BMAL2, PTENP1, GPR22, TUFM, AP3B2, FGF23, C6orf15,
LARP1, VTCN1, NECAB2, IBA57, ELAVL3, ZFAND5, SLC24A2, STAT3, HAUS2, TNS3, ZNF506, SMPDL3A, EHBP1L1, TSC22D4, TARS2, SLC16A3, CXCR2, TRIM14, EXOC2, LOC100294145, HLA-B, KIF22, WDR7, BRS3, SFTPC,
NPVF, NAMPT, MTTP, RASSF4, MPDU1, RAMP1, IFI35, CD226, TUBAL3, CCL18, CYLC2, LRRC36, SCN1A, HMGN3, LSM2, GP1BB, MARCHF2, YIPF1, FPR1, CBLB, LRRC75B, DCPS, RHAG, TAF7, SDHC,
DYNC1H1, TPR, SLC27A2, CALCRL, NAAA, MBD1, IFI30, IFI16, PRO2964, TSGA10, NCR2, AQP2, DUSP26, GSTA3, DCAF15, ZNF160, TAPBPL, PTGIR, SOX15, ID2B, TUBB3, QTMAN, FGF7, SEC14L2, NCKAP1L,
POLR1F, CYP11B2, TRBC1, LCP2, MAP4K1, NEFH, MAP2K7, TNFSF10, ABCC9, SIX3, SPARCL1, SASH3, GPSM3, ATF6B, IGKC, LRRN2, RET, AGT, FYB1, DCAF1, LSP1, MTMR6, RPS11, HDAC3, MADCAM1,
CYP7B1, NRSN2, VPREB1, LOC100131510, DDR1-DT, SCN10A, ZFP37, ZC3H7B, CA3, FASTKD4, TAF6, DRD1, TTI2, TYK2, B3GALT2, GCNT4, SCD5, CDY1, FAM182B, MS4A2, DES, ALKBH4, C6orf47, TIMM17B, HAUS4,
NEB, MAP1S, GFRA2, RFX1, MAN2A1, EFCAB11, PCDHB17P, BLOC1S1, NOL10, LAMTOR2, FABP5, ADAM20, HNRNPUL2, CHD8, ISG20L2, CDK5RAP2, NANOG, FLJ42627, GCG, PTTG3P, HLA-DMB, TSBP1, SLC35E1, NCAPH, S100A11,
JAK3, ZNF234, FLOT1, CCL25, ITGAL, GTSE1, RARS1, PMCHL1, MAP3K10, PCYOX1L, SERPINI1, MRPL9, MPG, TBK1, ZNF669, TCP10L, TJP2, PPEF2, PPP1R3A, LINC02249, AGBL2, GRM7, SLC39A1, FAM110D, SPTLC3,
CD99, SIDT1, PFKFB4, TNFAIP8, PDE12, RHOG, JAKMIP2, UBE2Q1, CYP2A13, ANKRD26, CYFIP2, DDX24, SMCO4, DLG4, TACO1, PPFIBP1, MUC3B, HDHD3, THOC5, ANP32E, KCNJ3, MPO, EDA, ARHGAP4, DCAF8,
ARL6IP4, CLEC7A, BBS9, GRM8, ARF5, COPE, DPP4, C3orf18, CLTB, RGSL1, VAX2, RUNX3, CD19, CYP1A2, ABCA3, ZFY, NRCAM, MFNG, ICAM2, CHD5, MPPED2, ACTA1, SEMA6A, CNGB3, SP3P,
EDC4, RIPK1, SELP, CD86, ZNF257, GLI3, HEXA-AS1, MRPL57, ZNF549, NOCT, TNR, GHRHR, SERPINB8, FAF2, PNLIPRP2, PCDH12, XRCC6, TBC1D9B, SERPINB10, IFNA16, OR1E1, EPAS1, CXXC1, CHKB, MSH4,
TSR1, PIH1D1, MICB, POU6F1, BCAT2, PRPS1L1, NCAM2, TRMT2A, WDR76, ANTKMT, HLA-C, CYP2U1, ATP5MF, ZNF287, POLG, PRR11, PCOLCE2, FRS3, ERBB4, USP48, STK10, SLC25A16, LRRC14, NIN, STYXL1,
GGTLC2, PARP4, IGLL3P, EIF1AY, MFSD6, SNRPD3, HNRNPR, CLU, HPR, ACVR2B, PLAGL1, FGF1, RAB27A, NSUN5, PREP, IFNA8, DEDD, UNC45A, FLJ11292

Low expression (378):
CTNNAL1 DHCR24 NSF TMEM97 AZIN1 AP3S2 ARFGEF2 COTL1 POLR2K TBC1D1 GGA2 RNF114 TSC22D1 STAU1 ZMYM1 DAG1 SNN FAM8A1 VCL PSAT1 UNC13B CKAP4 SORD GNPTAB CHPT1
LHFPL2 SLC2A8 RAB9A PTK2 DENND2B C6orf120 ADNP AK1 SQLE YWHAZ DDR1 RRAS2 OSER1 SC5D FOSB PLXNA1 ZNF322P1 CLIC4 PYCR1 ZFAND6 FDX1 YWHAB LAPTM4B SMAGP LRRC59
ZMYND8 DPM1 ENTR1 CREBBP PPP1R2 EEIG1 PIGT ITGB5 MKKS INPP5F SERPINB6 UGGT1 ASAP2 TRIB1 SWAP70 NCOA3 COG4 FOXO3 DDX27 CCND1 CRTAP UXS1 BLVRA PTS SNX2
RRAS GALNT7 TJP1 SERTAD2 MYL5 ZBTB18 NINL SLC39A14 LRRC8D CDKN1B RBFOX2 ELF4 STAG2 SDC4 LGMN ADH5 FMR1 CSE1L MRPL19 PTPN1 SAP130 NECAB3 FAT1 TIMM8B PINK1
SMURF2 DSTN A4GALT KRT10 EPHA2 RBPJ PRDX1 PRKAG1 RAB11A IFT20 ZNF189 TCF7L2 TPCN1 CSNK1G3 ITCH MTFR1 CEP70 IARS1 NQO2 PLS3 LZTFL1 IDH2 FHL2 MLF1 RXRA
GNAQ ATP1B1 CAP2 CPOX ATP6V1C1 RND3 CHMP3 GCFC2 ENAH RAI14 FBXO3 TPM1 ORC3 ITGB1 AGAP1 SEPTIN11 TASOR2 NGRN PABPC3 CLIP4 WWC3 ZNF468 SYNJ2BP PDLIM2 OXR1
TOMM34 GAS6 SCRN1 POFUT2 RERE TMEM14B TTC3 AMOTL2 CD9 MFN1 PC SLK OCRL FNBP1L RYK PDLIM1 TEX13B NT5C2 YTHDF3 FOXN3 RAB2A YES1 PAPSS1 RNF11 TCEAL4
FNDC3A LOC79999 FAM20B CHST3 MRPL44 KANK2 SH3BP4 ZNF84 SMIM7 PPIC CLTCL1 VPS37B SCML1 MARCKS CDK18 DSTNP2 MRTFB NCKAP1 PIR DPEP3 DLG5 ATP8A2 HDLBP DNAJC16 EI24
NME6 TSPAN6 GPC1 GSN NPTN TBX10 LAMB1 ITGAE C2CD2 EFR3A RAB4A JADE3 SNCB PLEKHM1 COX7A2L PKN2 SERPINE2 ATP4A VEZF1 PSMD10 GNA11 PIK3C2A RHOB CORO1C LIMA1
GTF2IRD1 GNAI1 SLC35E3 S100A13 SYNJ1 EPS8 CNOT2 CYP20A1 BAIAP2 ZNF432 BLVRB EIF4EBP1 DDAH1 ADO ALDH7A1 RAB40AL MBNL2 SAT1 PPP3CA SGCE TNFAIP1 EIF2AK3 GCA RGL2 MAP4K3
PMP22 LYSET STAM ZNF274 ROCK2 EML4 GULP1 CD2AP P4HA2 FBP2 SH3BP5 RLBP1 TRIM37 PEX7 CACNA1F HEBP1 HTR3B RIDA LAMB2 GMFB WWC1 PRRC2B TOGARAM1 FPGT ERLIN2
CNN3 ALG12 RPRD1A WASF1 VAT1 NHLRC2 LST1 ROBO1 LACTB2 PEG10 PARVA ENO3 UBE2E3 GSR FKRP LOC157562 SDC1 FAM171A1 PVALB STX7 PRG3 CYB5A ZNF706 TERF2 KLF3
NFIB CLCC1 HPS5 COX6A2 RASGRF1 OBSL1 KLHDC10 COX6C SPAG16 ZNF140 MNS1 AGPAT4 RAB5B TRAM2 C11orf21 STN1 AGK MAP1B CAMP CRYGC ZZZ3 C5AR2 NECTIN2 LMAN2L THAP1
HSD17B4 DSG2 ATP2C1 MMP17 CPNE6 CYB5R4 PRKD3 CCDC6 TTC17 HDAC11 FOS IGF2BP3 GPX4 GRAMD2B VPS37C RNF103 MYL7 TRIM46 PABPC1 ZHX2 H2AZ2 DLG1 MC5R PSPH NR2F2
BACE2 CHD9 TWSG1 PPM1B KDELR3 AURKC ASMTL-AS1 ABCC2 SMIM8 MTCH1 MXRA7 CBS FZD7 SCARA3 PTPRK NPL ANXA13 ERI3 MRPS18B ZBTB11 PLA2G3 MREG PHACTR2 TBC1D9 COPS7A
SH3GLB1 LOC145678 SMARCA1
